GO term: protein K63-linked ubiquitination
Species: Rattus norvegicus
Database: Gene Ontology annotations
Description: A protein ubiquitination process in which a polymer of ubiquitin, formed by linkages between lysine residues at position 63 of the ubiquitin monomers, is added to a protein. K63-linked ubiquitination does not target the substrate protein for degradation, but is involved in several pathways, notably as a signal to promote error-free DNA postreplication repair.
Identifier: GO:0070534
Synonyms: protein K63-linked polyubiquitination
Parent terms: is a protein polyubiquitination
Aspect: biological process
Evidence codes: IBA biological aspect of ancestor; IDA direct assay; IEA electronic annotation; ISO sequence orthology; ISS sequence or structural similarity

Genes annotated directly (15):
- Aktip (AKT interacting protein): involved in, IBA
- Fbxw7 (F-box and WD repeat domain containing 7): involved in, ISS
- Hectd1 (HECT domain E3 ubiquitin protein ligase 1): acts upstream of or within, ISO
- Nedd4 (NEDD4 E3 ubiquitin protein ligase): involved in, IDA PMID:20159449
- Peli3 (pellino E3 ubiquitin protein ligase family member 3): acts upstream of or within, ISO
- Prkn (parkin RBR E3 ubiquitin protein ligase): involved in, ISS; IEA; ISO
- Rnf186 (ring finger protein 186): involved in, IBA; IEA; ISO
- Rnf4 (ring finger protein 4): involved in, IDA PMID:18408734
- Smurf1 (SMAD specific E3 ubiquitin protein ligase 1): acts upstream of or within, ISO
- Trim65 (tripartite motif-containing 65): acts upstream of or within, ISO | involved in, IEA; ISO
- Trim69 (tripartite motif-containing 69): involved in, ISS; IEA; ISO
- Ube2e3 (ubiquitin-conjugating enzyme E2E 3): involved in, IBA; ISO
- Ube2n (ubiquitin-conjugating enzyme E2N): involved in, ISS; IBA; ISO
- Ube2s (ubiquitin-conjugating enzyme E2S): involved in, ISS; IEA; ISO
- Ube2v2 (ubiquitin conjugating enzyme E2 V2): involved in, IBA

Genes annotated directly: involved in, ISO (25):
Arih2, Peli1, Ube2v1, Wwp2, Ube2v1l1, Rnf126, Rnf115, Trim3, Arrdc4, Trim5, Trim8, Ube2d2b, Ube2e2, Trim31, Hltf, Pnkp, Zfp598, Rbx1, Trim56, Magel2, Trim32, Rnf39, Rhot1, Xiap, Rnf213

Genes annotated directly: involved in, IEA; ISO (19):
Bfar Cbl Itch Kcmf1 Marchf5 Mul1 Peli2 Rnf167 Rnf5 Skp2 Stub1 Traf2 Traf3ip2 Trim21 Trim27 Ube2o Ube2t Ubr2 Zfp91

Genes annotated directly: involved in, ISS; ISO (10):
Cblb, Cdkn2a, Prpf19, Rnf135, Rnf152, Rnf168, Rnf8, Traf6, Ube2b, Ube2g1
